Organism: Danio rerio
Source: FishEnrichr library GO Biological Process 2018
Set type: genes annotated to a Gene Ontology biological process

Genes (13):
- ncapd2 (non-SMC condensin I complex, subunit D2)
- phf23b (PHD finger protein 23b)
- nipblb (NIPBL cohesin loading factor b)
- ncaph (non-SMC condensin I complex, subunit H)
- top2b (DNA topoisomerase II beta)
- top2a (DNA topoisomerase II alpha)
- ncapd3 (non-SMC condensin II complex, subunit D3)
- phf23a (PHD finger protein 23a)
- phf13 (PHD finger protein 13)
- nusap1 (nucleolar and spindle associated protein 1)
- cdca5 (cell division cycle associated 5)
- nipbla (NIPBL cohesin loading factor a)
- ncapg (non-SMC condensin I complex, subunit G)

Gene list: chromosome condensation (GO:0030261)
